Gene list: connective tissue disease
Species: Homo sapiens
Database: Harmonizome dataset GWASdb SNP-Disease Associations
Description: A musculoskeletal system disease that affects tissues such as skin, tendons, and cartilage. (Human Disease Ontology, DOID_65)
Link: http://jjwanglab.org/gwasdb/gwasdb2/gwasdb2/go_trait/DOID:65
Set type: disease
Association: gene-disease associations by manual GWAS curation
Measurement: genetic association by data aggregation from genome-wide association and other genetic association studies

Genes (1417):
TSBP1, SLC2A9, WDR1, HLA-DRA, ABCG2, BTNL2, MICA, IL33R, MSH5, CFB, TNXB, STAT4, PRRC2A, MCM8, SLC17A1, HCG23, CLNK, PKD2, HLA-DQB2, NOTCH4, TAP2, SLC17A3, HLA-DQA1, CARMIL1, TMEM150B,
ZNF518B, WNT16, GC, SLC17A4, AGER, WLS, GCKR, HSPA1L, HLA-DPA1, TNPO3, LPP, IL18RAP, WHR1, CCDC170, EPDR1, OPTN, HLA-DQA2, SLC22A11, SLC44A4, HLA-DQB1, SLC17A2, PBX2, C2, IL18R1, SLC9A4,
ITGAM, LY6G5C, AIF1, ARID5B, PPT2, UIMC1, LY6G6F, APOM, ATXN2, SLC22A12, HLA-C, UBE2L3, SLC16A9, TRIM31, SCGN, FAM3C, FNDC4, MUC22, ERAP1, BLTP1, ATF6B, ATP6V1G2-DDX39B, ETS1, CD247, LRP5,
EHMT2, TNIP1, INHBC, CPED1, WDFY4, SKIC2, TRIM10, TNFAIP3, TRIM26, NRXN2, HLA-DPB1, PSORS1C1, HROB, EGFL8, TRIM40, BAG6, HLA-DOB, SLC9A2, RBFOX1, LOC100294145, FUBP3, PRKN, CNTNAP2, RNF5, IL23R,
PXK, ABO, PDZK1, SH2B3, GTF3C2, R3HDM2, JAZF1, KIAA0319L, BANK1, LOC100506023, UQCC2, SP7, GPSM3, BBS9, IL1R1, TRIM38, BLK, PTPN2, IFT172, MUCL3, SORCS2, HELQ, PRIM1, BRSK1, BANP,
JAG1, SOX5, DOK6, NFKBIE, TRIM46, RREB1, LY6G6C, C6orf47, PPP1R11, CCR6, TRIM15, SMG6, IL12RB2, TLK1, H1-2, HLA-B, RSBN1, AGBL4, ATG5, IL36R, MAP4K2, CYP2R1, LOC100505718, DLG2, GPR19,
HNF4G, HLF, H2AC4, ATAT1, DCSTAMP, A1CF, RHBDL2, LRMDA, HFE, AXIN1, H3C2, MEPE, OPCML, MACROD2, MPP7, PTPRD, HCG18, PHRF1, CD80, LIN28B, EIF2B4, MARK3, ZNF513, IP6K3, PPM1G,
YDJC, AGPAT1, SFMBT1, HOXC4, STPG2, RIN3, RASGRP3, PRRT1, SPP1, ZMIZ1, SNX17, IRF5, NRBP1, RPS6KA5, ZNF483, TAGAP, VARS1, ITPR3, H4C3, IDUA, IGF1R, H2BC1, EIF3E, HLA-DOA, DNM3,
ASH2L, ADGRG6, BRD2, ADARB2, DLGAP1, PML, H1-6, PVT1, TNFRSF11B, HCG26, FHIT, TRAF1, SAMD9L, ZSCAN26, POLR1HASP, RNF115, VWA7, SPRED2, OVOL1, DUXA, ANKS1A, LYN, CHN2, RXRG, FTO,
NELFE, VARS2, PCDH9, SKOR2, GDF5, AVEN, UBE2Q2, PUS10, POLG, LINC00305, VPS52, ZNF512, SPATA31H1, PALM2AKAP2, PSMB8, NME8, NEDD4, MAGI3, KIRREL3, GRB2, BLTP3A, ANXA3, BAZ1B, GPANK1, CLCA1,
TRIM39, SLC4A1AP, ABCA13, RNF39, FMN2, ENOX1, NR5A2, REL, ANTXR2, RAMP1, UNC5C, PGBD1, ADGRV1, DAB1, BBS5, ICA1, GRB10, LAMC2, TBC1D1, MOB3B, MYO18B, PPM1H, SPTBN1, GRK4, LEKR1,
TCF19, TBC1D8, KIF21B, CDKN1B, RYR3, AVL9, CDH13, ZSCAN31, TNR, UPK1B, MCTP1, DPH2, ABCC9, CCHCR1, SYCP2L, TGFBR3, TTC7A, ILRUN, RORA, GPN1, DSCAM, BTN2A1, ANKRD55, SAXO1, IL2RA,
DOT1L, NUBP2, RHPN2, TMTC1, HLA-DMB, PDE4B, METAP1D, H4C2, GALNT18, NRG1, ANKRD44, SLC15A4, DCDC1, LRP1B, ITPR1, MUC21, XKR6, ATP6V1G2, CLDN10, RELN, ITGAX, COL11A1, CSMD1, ASIC2, TBL2,
PARD3B, CNTLN, IKZF3, MAPT, MLXIPL, RBMS3, CTNNA3, SF1, ESR1, AUH, TNFSF11, PTPRT, GPATCH1, FARP1, CAST, TUT7, MAGI2, FLJ32955, TDRD3, CCDC85A, KAT5, VSTM4, ARID1B, TLL1, MSRA,
DSCAML1, CD160, DHX16, DKK3, PDXDC1, GLT8D1, SHISA9, DGKQ, NLGN1, RBFOX2, FCGR2A, PRKCB, ANXA6, BACH2, TRHR, USF3, FAM167A-AS1, NFKBIL1, LINGO2, ALDH18A1, H2AC1, BCL2L15, PSMB9, SEMA6D, NRG4,
LRRC18, PDE2A, SYNGAP1, MMEL1, CCSER2, PYGM, ABI3BP, MSH2, PADI2, CAMK2B, EXO1, NUP205, WIPF1, GALNTL6, PTPRM, BCAT1, THSD7B, CPN1, NLRP11, MPV17, SLC39A11, TMEM263, CNTN4, BCL7B, LMX1A,
TRIM54, MCCD1, USP3, LIMCH1, CSNK2B, DDX39B, WWOX, CLIC1, SLC9A9, ZBTB22, ALDH7A1, COL11A2, SNHG32, NCK2, ICOSLG, VPS13B, OTOGL, ERC2, SGCD, ATP10B, NAALADL2, BABAM2, CD40, NADSYN1, PLCB1,
HSD17B8, LST1, FBN2, MUC1, AIRE, PRKAG2, PPT1, CDKAL1, GNL3, RTKN2, PTPN22, ICOS, CRTC1, PHTF1, FOXP1, CAMK1D, CASTOR1, ABCF2, PLEK, GAB2, AFF1, ARHGAP31, MEF2C, EPHA5, SHMT2,
CRHR1, CTLA4, BCAS3, UBASH3A, BEGAIN, ATP8A1, ELF1, TRIM66, ROBO2, CDH23, ORC4, HCG27, PRKG1, STK24, SAMD12, KIF5A, ATP6V1B1, ADAM19, LOC100287329, POLR3C, OCA2, FTCDNL1, HDAC5, HIP1, PADI4,
ADAMTS18, SEC24B, RBM6, CREBL2, MCF2L, C5, ANO6, NPAS3, PTBP3, ANK2, PIGN, CCL27, COL6A4P1, ACVR2A, TNF, COL4A2, NXPH4, GBA1LP, MBD5, MBP, RPL13A, CNTN6, AP5B1, SLC5A6, WNT2,
KLHDC8B, MAP3K4, FLRT1, C8orf34, NUDT17, LBX1, MECOM, RAP1A, PSMA4, MACIR, MAML2, FAM107A, KCNT2, NRCAM, ELMO1, MIMS1, NUSAP1, KDM3B, SPSB1, ZKSCAN4, NOL10, CNTFR, PHF21A, DUS4L, TMEM39A,
JAKMIP1, CDSN, NKAPL, CD84, COG5, HNF1A, ZWINT, PPP1R10, KPNA3, INSR, TIMMDC1, SLC25A43, EEFSEC, AKT3, RIT2, REEP3, MICB, LTF, NMNAT2, OR12D3, SCUBE1, RAB14, AKAP6, RTP3, GNL1,
JMJD1C, CEP89, SLC7A1, MDGA2, DENND1B, FADS1, XKR9, OLFM2, QRICH2, UQCC1, RSPH14, CLSTN2, GABBR1, NRBF2, C6orf15, PNP, DDX6, ITGA4, SLC6A11, ADGRA2, SLC14A2, ECE2, ZNF175, DAXX, HIVEP3,
CTIF, MCAT, LOC401324, CPNE4, SLC8A1, ASB15, PHACTR3, CYP19A1, SOX6, OSBPL1A, PRKCH, PDS5A, MDC1, COL2A1, PSORS1C3, RPS18, TSPAN5, ZNF302, STMN2, SPOCK1, FOXO3, CLEC16A, TAPBP, LRRC2, ZNF112,
PAPOLA, TLE4, TIMP2, N4BP1, PLEKHA1, SH3BP5, MFHAS1, SCN3A, CKAP5, ACKR1, ETFA, FRK, NAV3, ISG20, IBSP, LOC100130458, IFI16, NRM, GPC6, LOC100133286, FGFR2, RCHY1, SORBS2, MYOF, NTN1,
CEP128, PCM1, CARD9, VTCN1, SLC22A7, LOC100507377, CTNNBL1, TACR3, CYP2C8, ZNF165, IL6R, GRIN2A, FMN1, TSHR, PRICKLE1, UBN2, IL11RA, SENP6, EFEMP1, GSAP, UBXN4, VPS45, TRAF3IP2-AS1, UGT3A2, PLCL1,
PFKP, IL21R, GCH1, DNAH10, NRG3, B3GALNT1, UMOD, IQCH, PON1, ARHGEF3, LEF1, USP2, ZKSCAN8P1, CD28, LRP4, PTK7, SEMA6B, TRPS1, TRAPPC9, CD2AP, PLEKHA7, PDE10A, ASTN2, LOC339862, HYCC1,
PHACTR1, MAST4, CATSPER3, LOC643770, DCLRE1C, SPATA6L, SPATA31E1, AUP1, HK2, SLC29A3, NTNG2, DYNC1H1, UNC13C, CNTNAP4, RERE, BMPR2, F5, TP63, KLHL5, HBG2, TBC1D31, LEMD2, CHST11, CCDC102B, CNDP1,
ETFB, AOPEP, REDIC1, SHISAL1, HTR4, DYNC1I1, UHRF2, HPCAL1, CEP43, RNASET2, MLN, PIGZ, KCNH8, CFL1, CACNG4, ABLIM3, SPMIP2, AGAP1, CERS6, RAB40C, STOX1, SLCO1C1, PRL, PIGQ, CDK6,
MALRD1, CAMK2D, DNAI1, ACER1, LMBRD2, FGF14, SPTLC3, ACAN, NUFIP1, LAMA1, ADGRB3, DCDC2, GPALPP1, NGF, TSPYL5, ENAH, MRPS31, PDE4D, ZRANB3, SCN7A, C1QTNF2, ZFHX4, SGIP1, TENM2, MYH14,
R3HDM1, ZBTB38, LCT, ENHO, OR2W1, SPSB4, BAX, SLC2A11, HPSE2, PAPOLG, PEAK1, BLM, TUSC3, HLCS, ANTXR1, EIF3F, MN1, ALPL, RNF44, FRAS1, TRHDE, APOBEC4, SLC48A1, PRKCE, SLC71A2,
GSN, POLR1H, MYT1, PARVA, RSPO2, PPP1R18, OLFM3, SPCS2, PPP2R3C, LZTR1, LOC100505938, LOC728755, EMILIN2, WWC1, TRAF3IP2, OR4A15, NEGR1, ARL15, SEZ6L2, CALN1, NKX2-1, ARL8B, SLAIN2, HSPA14, TRIM41,
CDK5RAP2, ALX4, TAF1B, NHERF1, CDH5, SULT2B1, TBC1D22A, CCDC91, RGMA, RAB3GAP1, NRP1, CTNND2, CES5A, CDNF, ERBB4, GNA12, SPHKAP, KMT2C, EIF4E3, APCDD1, ARHGAP26, NACA2, TMC2, EYS, EDAR,
NSRP1, OSBPL2, SMIM23, HSPA1B, HLA-F-AS1, PDZRN4, KRT82, PPA2, NTMT1, LOC285819, MMP16, ADAMTS1, CDKL1, COLEC12, ERCC4, GNAO1, LIMS1, ALDH1A2, FREM1, BAZ1A, GNA14, ANAPC4, GRK5, CSF2RB, RASSF8,
C9orf152, DACH1, SHKBP1, SEC14L5, GRIK4, MPRIP, SLC9A8, EMSY, FOXO1, ARB2A, LOC100506446, YTHDC2, RASGRP2, FAM135B, TMEM135, ZNF789, NPAT, DEPDC5, ATP10D, DNAH8, CHRND, CDH18, PPP6C, PARD3, ZNF385B,
FRA10AC1, DYSF, ACSF3, VCAN, LOC100507175, HCG9, LLGL1, MYO16, HECW1, GLIS3, DLGAP2, DAPP1, TRPC1, SRCIN1, SLC12A3, TIAM2, CNST, GAB1, POU5F1, PRR16, GYPC, RERG, CYP1B1, ST6GALNAC3, LINC00303,
MXD3, PHF20L1, NUDCD1, PRDM5, SCML4, PLPPR1, KAZN, KCNAB2, CREB3L2, PLXNA4, SMAD3, SDK1, ADAMTS17, ZNF667, SARNP, ANK3, PCDH7, CALHM4, ZNF438, CNDP2, PDE7B, TLR1, ARMS2, OSMR, PDC,
MVB12A, MUS81, FA2H, CCDC146, SLC38A7, DARS1, PSMB2, INF2, AMFR, CALCR, LOC643542, SP100, ELF5, RNF152, LY6G6D, ASAP1, ELOVL6, MYH13, RXFP2, RANBP17, PUM1, NELL1, NTRK3, FRMD4A, CCDC83,
NTM, MICAL3, CDC42BPB, SOAT1, MTUS2, PPARD, MARCHF8, ESRRG, COL28A1, CHL1, CAPN7, GRAMD1B, IPO8, AFF3, SGCG, CNTN5, SHISAL2A, OFCC1, KANSL1L, KRT84, SLC26A5, ZNF423, TATDN3, NPAS2, C12orf42,
EFNA5, GRIK2, CATSPERB, MAP2K6, SDK2, SLCO3A1, TNFRSF1A, FOXK1, ANKRD12, SLIT3, DYNC2H1, PIK3CB, GPR137B, KCNJ6, EPAS1, VIT, ADCY8, LAMB4, NELL2, RAB5A, CAMKMT, FIBP, TSPAN11, GET1, CELF2,
TMC1, OARD1, SLIT2, LRP11, ADGRG5, COA8, WDR7, CSMD2, TASP1, NRP2, NACC1, TGFB2, GALNT17, NFRKB, KRT73, LINC00540, LSM4, CSNK2A2, NXPH1, CACNA2D1, NCKAP5, DNAH9, TESK2, ADAMTS16, LOC100128714,
CALCA, ME2, PACRG, MAP3K19, DAZAP1, STK32B, LAMA3, LOC729506, CSN1S2AP, WDR62, ST6GAL1, SERPINE2, FLJ46010, PHF2, TIRAP, TCF12, CHGB, IL1RAP, SCCPDH, REST, RPGRIP1L, LRRC41, IFT80, KIF26B, KLHL3,
HLA-DMA, HNF4A, CLEC2D, DGKB, NAALAD2, PID1, BMPER, GRID1, TFB1M, GABRG3, MACF1, BDKRB2, HIC2, SVEP1, RWDD1, F13A1, MMP20, HM13, ZFP57, EEF1DP3, THYN1, DEXI, TPTEP1, RSPH4A, PNPLA6,
TLN2, CTDSPL, DMRTB1, ETV7, RNLS, DNER, FMNL2, BTBD10, THADA, RHOG, OR8A1, ADRA1B, TCF4, ACMSD, ANO2, CLASP2, PDSS1, KCNK12, KIAA1217, TSPAN15, SLCO1B7, MKRN2, RWDD4, ATP8A2, MEGF11,
PTPN1, PANK4, SFSWAP, PEBP4, EIF4G1, WSCD2, CMTM8, HTR7, NCOA7, PPHLN1, ABR, GSTM1, GOLGB1, RIPK4, ATP10A, ADAD1, SARM1, CREB5, MOG, TEKTL1, ZNF460, ABCB1, SWAP70, LSS, GRAMD4,
RRBP1, MTMR2, PTPRC, DENND1A, ARHGEF18, SH3BP2, KCNS3, TTC28, NHSL1, TANC1, OSBP2, DPP10, FLT1, LRBA, ZSCAN23, KPNA5, ARMC9, NMT1, CLVS1, CCM2, TCF7L1, ELL, TSPAN16, CDCP1, KCNH5,
IRAK2, CLEC4A, MGLL, HNF1B, SLAMF6, ZNF704, PLEKHG1, DTWD2, CHODL, CETP, CYFIP1, ROR1, DCAKD, FAM13A, PTCD3, RAF1, NALF1, GOLM1, EXOC4, ALOX5, C1QB, ARPC5, FYB1, SPATA2L, PRMT1,
ATP9A, NOX3, GRM7, ADGRE4P, NUP58, BNC2, SUSD3, TM7SF2, ECI2, CPN2, CADPS2, GABRR2, PBX1, FBXO32, PLCE1, CARM1, GDPD5, LOC285423, KAT2B, HPGDS, PDE1B, FUT2, TRRAP, PLPPR5, THSD4,
DPY19L1P1, RNH1, RAI14, DDX31, MCM3AP, PCSK2, B4GALNT3, KCMF1, MCC, AP3D1, TMEM232, RPS6KB1, COL1A2, JDP2, ZNF160, SLC5A12, RPS6KA2, PCAT4, CTNNA2, SLC28A1, TMEM97, TSPAN9, RAP1GAP2, PMP22, LPAR1,
ADGRL4, ALDH1L1, EML6, PTPRS, RAC1, ZNF365, BACE2, WWP2, LOC100288974, IGSF5, CARD8, ALOX15, CSRP1, FER, RCOR1, TSHZ2, AHI1, PXT1, LRRC20, TMEM51, XYLT1, SLX4IP, AQR, TMEM178A, GAD2,
COG6, TMEM132C, AMBRA1, EXPH5, LOC100506274, PAIP2B, CELF6, TSNARE1, CCDC162P, LRRFIP1, BOLA3-DT, BBOX1, BEAN1, NDUFA11, VSIG2, AMPH, PCNT, TBX21, GFRA1, SORCS3, GSDMB, USP47, LMNTD1, ZFAND4, ZRANB2-DT,
MBL2, IL2RB, GTF3C3, AGTR1, TPH2, SIGLEC6, MGAT5B, TNIK, PSAT1, LRRTM4, LHFPL6, FNDC1, ZNF516, CPVL, LOC285889, OLFM4, ABTB3, ZNF608, CACHD1, PRKCA, GABRB1, FAT1, PITRM1, KCTD10, WRN,
ARHGAP22, CACNA2D3, EYA4, LARGE1, PLA2G4E, ARHGAP8, SGF29, PCID2, UPF2, ISM1, BRI3BP, WARS2, LINC00578, DIRC3, LINC01121, IL20RA, OR51A7, SMCO4, SEMA5A, AUTS2, GOSR1, COL14A1, TNFRSF1B, FARS2, PRKCZ,
FABP6, NTRK2, EFCAB11, CDK14, PROX1-AS1, GLRA3, ESPL1, ARHGAP44, ASIC5, EXT1, PRIMPOL, TACC2, SCHIP1, PDGFD, PLD5, CYP4F8, TRIOBP, POLR1D, SGPL1, FGF1, CCDC148, ADGRL2, MCUB, ELK3, ITK,
PKM, CNBD1, CRMP1, RAE1, MEG8, FCRLA, GPR37L1, IQCJ, IQCJ-SCHIP1, PRPF31, SYT6, TPST2, BCHE, LOC730102, ASB13, PHLDB2, MCF2L2, ALKBH8, GRM8, SLC24A4, ZNRF3, SH3YL1, GOLIM4, TMEM176A, REC114,
PDSS2, LRRC69, NUP93, TEC, PDZD2, GPR176, SLC6A1, AKNA, TVP23C, GMDS, KLHL28, ROR2, OBSCN, TLCD3A, CHFR, LOC283299, MYO9A, FAM167A, ENPP6, MAMDC2, TNN, NOS1AP, ENPP2, PARP6, NFIA,
CSF1R, CUL5, N4BP2, AGBL1, KCNA2, GIGYF2, EGF, OR51B6, BPGM, SMC5, RRAGD, PLCXD2, AAAS, ABHD10, ARHGAP25, SLC26A7, PDE1C
